# purine nucleotide transport

Organism: Gallus gallus
Source: Gene Ontology annotations
Aspect: biological process
Evidence codes: IEA electronic annotation

The directed movement of a purine nucleotide, any compound consisting of a purine nucleoside esterified with (ortho)phosphate, into, out of or within a cell.

Genes annotated directly (1):
- ABCC5 (ATP binding cassette subfamily C member 5): involved in, IEA

Further genes annotated to more specific terms (26):
SHOC2, A0A8V0YYX9, SLC25A51, CALHM3, SLC25A42, CALHM6, SLC35B2, CALHM1, ANKH, PANX1, CALHM4, CALHM2, SLC35B1, SLC25A4, SLC17A9, SLC35B3, SLC19A1, SLC25A47, FAM26E, SLC25A25, SLC25A17, SLC25A6, ABCC6, LOC107056693, LRRC8A,
SLC25A5

Identifier: GO:0015865
Parent terms: is a nucleotide transport
Child terms with annotated genes: guanine nucleotide transport (6); purine ribonucleotide transport (25); adenine nucleotide transport (27)
